Organism: Mus musculus
Source: singleCellBase
Tissue: Brain

Markers, PMID 30320766 (6):
- Gad1 (glutamate decarboxylase 1)
- Gad2 (glutamic acid decarboxylase 2)
- Lhx9 (LIM homeobox protein 9)
- Pnoc (prepronociceptin)
- Snhg11 (small nucleolar RNA host gene 11)
- Tcf7l2 (transcription factor 7 like 2, T cell specific, HMG box)

Cell type: Igl-dcn, Brain
Papers: Single-cell isoform RNA sequencing characterizes isoforms in thousands of cerebellar cells
